H3K4me3 keratinocyte hg19 (part 2 of 2)
Homo sapiens, Enrichr library ENCODE Histone Modifications 2015

Set type: genes marked by a histone modification in a cell type, from ChIP-seq
Resource: http://genome.ucsc.edu/ENCODE/downloads.html

Genes, continued:
MCOLN3, MCPH1, MCRS1, MCTP1, MDGA1, MDK, MED1, MED12L, MED25, MED28, MED7, MED8, MEGF8, MEIG1, MEIS1, MEMO1, MEPCE, MERTK, MESP2, METAP1D, METRNL, METTL21A, METTL23, METTL2A, MEX3B,
MFAP3, MFSD6, MGAT1, MGAT4B, MGAT5B, MGC12916, MGC14436, MGC16703, MGMT, MIB1, MICAL1, MICOS13, MID1, MIGA2, MIR1182, MIR1234, MIR1260B, MIR1276, MIR1292, MIR1469, MIR152, MIR17HG, MIR193A, MIR200C, MIR203A,
MIR205, MIR212, MIR3165, MIR330, MIR3613, MIR3655, MIR3656, MIR365A, MIR3661, MIR3663, MIR3687, MIR3928, MIR3936HG, MIR3978, MIR423, MIR4256, MIR4449, MIR4453, MIR4469, MIR4479, MIR4505, MIR4530, MIR4634, MIR4645, MIR4664,
MIR4767, MIR4783, MIR4784, MIR4787, MIR550B1, MIR564, MIR574, MIR615, MIR638, MIR648, MIR663B, MIR9-2, MIR933, MIRLET7I, MIS12, MIS18A, MITD1, MITF, MKI67, MKKS, MKRN3, MKX, MLEC, MLF1, MLLT10,
MLNR, MMP16, MMP19, MMP3, MMP7, MN1, MND1, MNS1, MNX1-AS1, MOAP1, MOB4, MOCS2, MOGAT1, MOGS, MORC2-AS1, MORN2, MOSPD2, MPC2, MPHOSPH8, MPP4, MPST, MPV17L, MPV17L2, MRC2, MRI1,
MRM2, MRNIP, MRPL13, MRPL2, MRPL20, MRPL28, MRPL30, MRPL39, MRPL40, MRPL43, MRPL45, MRPL46, MRPL47, MRPL54, MRPL55, MRPL9, MRPS11, MRPS12, MRPS16, MRPS18C, MRPS23, MRPS27, MRPS7, MRRF, MRTFB,
MSANTD4, MSL3B, MSX1, MSX2, MT1F, MT1M, MT2A, MT3, MTAP, MTARC1, MTARC2, MTBP, MTERF1, MTF1, MTFR1, MTFR2, MTG2, MTHFSD, MTIF2, MTIF3, MTMR11, MTRF1L, MTUS1, MVB12A, MVK,
MX1, MXD4, MXI1, MXRA5, MYBL1, MYH10, MYH14, MYL6B, MYL9, MYLIP, MYNN, MYO5C, MYO9B, MYOM3, MYORG, MYPN, MYPOP, MYZAP, MZT1, N4BP2, NAA15, NAA25, NAA38, NAA60, NAA80,
NADSYN1, NAGA, NAGK, NAGLU, NALF1, NALF2, NAP1L1, NAP1L3, NAPEPLD, NAT14, NATD1, NAV1, NBAS, NBEA, NBPF1, NCAPD2, NCAPD3, NCAPH, NCAPH2, NDE1, NDOR1, NDP, NDUFA1, NDUFA9, NDUFAF3,
NDUFAF5, NDUFAF8, NDUFB11, NDUFB9, NDUFV1, NDUFV2, NDUFV3, NECAB3, NECAP1, NEDD1, NEK8, NELFCD, NEMP2, NEO1, NEU1, NEURL1B, NEURL2, NEURL3, NEURL4, NEUROG1, NFATC2, NFE2L2, NFE2L3, NFKB1, NFKBIB,
NFKBIZ, NHLRC1, NHSL1, NHSL2, NICN1, NICOL1, NID1, NIM1K, NIPA1, NIPAL2, NIPAL4, NIPSNAP3A, NIPSNAP3B, NIT2, NKAPL, NKD1, NKIRAS2, NKRF, NKX2-1, NLN, NME6, NMT1, NMU, NOG, NONO,
NOS1AP, NOTCH2NLA, NOVA1, NPAT, NPC2, NPDC1, NPEPPS, NPHP1, NPHP4, NPL, NPR3, NPRL2, NPY1R, NPY5R, NQO2, NR1H2, NRG1, NRM, NRP2, NRROS, NSD1, NSL1, NSMAF, NSMCE1, NSMCE2,
NSUN3, NSUN5P1, NSUN5P2, NT5C3A, NTN4, NTSR2, NUCB2, NUDT1, NUDT16L1, NUDT17, NUDT19, NUDT21, NUDT4, NUDT4B, NUDT6, NUDT8, NUP153, NUP160, NUP188, NUP214, NUP42, NUP88, NUS1, NVL, NXF1,
NYAP1, OAS3, OASL, OBSL1, OGFR, OLFM1, OLFML2A, ONECUT1, OPHN1, ORAI1, ORC1, ORC3, ORC4, OSBPL7, OSCP1, OTUD1, OTUD5, OTULIN, OTX1, P2RY1, P2RY2, P4HTM, PABIR2, PACRGL, PACS2,
PACSIN1, PACSIN2, PAGR1, PAH, PAIP1, PAK1IP1, PAK6-AS1, PALB2, PALD1, PALM2AKAP2, PALS2, PAM, PAMR1, PAN2, PAN3, PAQR5, PARD3B, PARD6B, PARK7, PARP10, PARP16, PASK, PATZ1, PAX5, PBX1,
PBX2, PBX4, PBXIP1, PC, PCBD2, PCBP4, PCDH19, PCDHAC1, PCDHB1, PCDHGA1, PCDHGA10, PCDHGA2, PCDHGA3, PCDHGA4, PCDHGA6, PCDHGA7, PCDHGA9, PCDHGB1, PCDHGB4, PCDHGB5, PCDHGB6, PCDHGB7, PCGF1, PCIF1, PCNT,
PCP4L1, PCSK4, PCSK5, PCSK6, PCSK7, PCYOX1, PDAP1, PDCD11, PDCD7, PDE1B, PDE7A, PDE8A, PDE9A, PDIA3, PDK2, PDLIM2, PDP1, PDX1, PDXDC2P, PDZK1IP1, PECR, PEF1, PELI2, PELO, PEMT,
PER3, PES1, PEX11A, PEX11G, PEX12, PEX26, PEX5L, PEX7, PF4, PFKFB3, PFKM, PFN4, PGAM1, PGBD2, PGGHG, PGLS, PGM2L1, PGM5P2, PGS1, PHAF1, PHB1, PHF11, PHF24, PHKA2, PHKG2,
PHOSPHO2, PHOSPHO2-KLHL23, PHTF1, PHYHIPL, PI4KA, PIANP, PIAS3, PIAS4, PIEZO1, PIGA, PIGB, PIGG, PIGP, PIGV, PIGX, PIK3CA, PIK3CD, PIM3, PIMREG, PIN4, PIP4K2B, PIP5K1A, PIP5KL1, PITPNC1, PITX1,
PITX3, PKDCC, PKHD1L1, PKIA, PKN3, PLA2G15, PLAAT5, PLAG1, PLBD1, PLCB4, PLCD4, PLCL1, PLEKHA2, PLEKHA3, PLEKHA8P1, PLEKHG2, PLEKHG5, PLEKHH1, PLEKHH2, PLEKHH3, PLEKHM1P1, PLEKHM3, PLLP, PLOD3, PLPP4,
PLPPR5, PLS1, PLXNB1, PM20D1, PMF1, PMF1-BGLAP, PMS1, PMS2P1, PMS2P5, PMVK, PNO1, POLA1, POLD4, POLE4, POLK, POLR1H, POLR2J, POLR2J2, POLR2J3, POLR3K, POLRMT, POMC, POMP, POP4, POSTN,
POU2AF3, POU2F2, PPFIA3, PPFIBP2, PPIA, PPIL3, PPIL6, PPME1, PPP1R12A, PPP1R1B, PPP1R35, PPP1R37, PPP1R3G, PPP1R42, PPP2CB, PPP2R2C, PPP2R3B, PPP2R3C, PPP2R5A, PPP3CA, PPP3R1, PPP4R2, PPP6C, PPP6R1, PPWD1,
PQBP1, PRAG1, PRDM1, PRDM10-DT, PRDM16, PRELID1, PRELID2, PREPL, PREX2, PRIM2, PRKAA2, PRKACB, PRKAR1B, PRKCI, PRKCQ, PRMT8, PRORP, PRORSD1P, PROSER2, PRPF3, PRPF38A, PRPF4, PRPF40B, PRPS2, PRR19,
PRR29, PRR34, PRR7, PRRT1, PRSS12, PRSS22, PRSS23, PRSS35, PRTFDC1, PRXL2B, PSCA, PSMA5, PSMC4, PSMC5, PSMD5, PTER, PTGES2, PTGFRN, PTGR2, PTGR3, PTGS1, PTH2R, PTMA, PTMS, PTP4A1,
PTPN18, PTPN21, PTPN23, PTPN5, PTPRD, PTPRJ, PTPRZ1, PTRH2, PTRHD1, PTS, PTTG1, PWWP3B, PXK, PXT1, PYGO1, PYGO2, QKI, QNG1, QSER1, QTGAL, R3HDM1, RAB11B, RAB11FIP3, RAB12, RAB13,
RAB1B, RAB21, RAB24, RAB27A, RAB27B, RAB2B, RAB33A, RAB3B, RAB4B, RAB4B-EGLN2, RAB5B, RAB6B, RABEP2, RABEPK, RABL2A, RABL2B, RAC3, RAD17, RAD18, RAD51, RAD51AP2, RAD9A, RAET1G, RAET1K, RAI1,
RALBP1, RALGAPA1, RALGPS1, RAMAC, RANBP1, RANBP2, RANBP9, RAPGEF3, RAPGEF5, RAPGEF6, RARS2, RASA1, RASD1, RASGRF2, RASL11B, RASSF10, RASSF2, RASSF3, RASSF5, RAVER1, RB1CC1, RBFA, RBKS, RBM10, RBM18,
RBM27, RBM42, RBM4B, RBMS1, RBMS2, RBMX2, RBP7, RCAN2, RCE1, RDH13, RECQL, REEP2, REEP3, REL-DT, RELL2, RER1, RERG, RESF1, RETREG3, REXO1, REXO4, RFC2, RFPL2, RFWD3, RFX1,
RGCC, RGMB, RGS16, RGS17, RGS7BP, RGS9, RHBDL1, RHBG, RHCG, RHEB, RHOBTB1, RHOBTB2, RHOQ, RHOV, RHPN1, RIBC1, RIBC2, RIC8B, RICTOR, RIMKLA, RIMS2, RIOK1, RIPK2, RIPOR2, RITA1,
RMND5A, RMND5B, RNASEL, RNASET2, RND1, RNF103-CHMP3, RNF123, RNF135, RNF146, RNF166, RNF180, RNF181, RNF185, RNF19B, RNF20, RNF207, RNF217-AS1, RNF32, RNF32-DT, RNF38, RNF5P1, RNLS, RNPEP, RO60, ROPN1L,
RORB, RPA1, RPAP3, RPF2, RPIA, RPL15, RPL23AP53, RPL23AP7, RPL23AP82, RPL28, RPL39L, RPLP1, RPP25, RPP25L, RPP40, RPPH1, RPRD1A, RPRD2, RPRM, RPS10, RPS10-NUDT3, RPS19, RPS21, RPS25, RPS27A,
RPS6KA5, RPUSD1, RRAGC, RRP36, RRP7A, RRP7BP, RSAD2, RSPH14, RSPH4A, RSPRY1, RTF1, RTL6, RTL8A, RTL9, RTN1, RTP4, RTTN, RUNDC3B, RUSC1-AS1, RUSC2, RUSF1, RWDD3, RWDD4, RXFP3, RXYLT1,
RYBP, RYR3, SAMM50, SAP30, SAPCD2, SBF2, SBK1, SCAMP4, SCARNA17, SCCPDH, SCG2, SCG3, SCGN, SCIN, SCLY, SCN1B, SCN3B, SCN9A, SCNM1, SCNN1B, SCO1, SCYL2, SDC1, SDF2, SDHAP3,
SDK1, SDK2, SDR39U1, SEC22C, SEC23A, SEC24B, SEC24C, SELENBP1, SELENOF, SEMA3C, SEMA4B, SEMA4F, SEMA5A, SEMA5B, SEMA6A, SEMA6C, SENP1, SENP2, SEPTIN7P9, SERGEF, SERHL2, SERP2, SERPINB2, SERTAD4, SESN1,
SETD1B, SETD2, SETD9, SETMAR, SFI1, SFSWAP, SFT2D1, SGCB, SGK3, SGMS1, SGMS2, SGPP2, SGSM1, SGTB, SH2B1, SH2D5, SH3BGRL2, SH3GL2, SH3GL3, SH3GLB1, SHARPIN, SHBG, SHC4, SHFL, SHISA4,
SHKBP1, SHOC2, SHPRH, SIAH1, SIDT2, SIRPA, SIRT5, SIX1, SIX2, SIX3, SIX4, SIX5, SKIC3, SKOR1, SLAIN1, SLC10A7, SLC12A2-DT, SLC12A5, SLC12A7, SLC12A9, SLC16A12, SLC16A13, SLC18B1, SLC19A3, SLC24A3,
SLC25A14, SLC25A19, SLC25A27, SLC25A36, SLC25A38, SLC25A46, SLC25A5-AS1, SLC25A6, SLC26A10P, SLC26A2, SLC2A13, SLC2A4, SLC30A3, SLC30A6, SLC30A7, SLC31A1, SLC33A2, SLC34A2, SLC35A1, SLC35A4, SLC35D2, SLC35E1, SLC35E2B, SLC38A12, SLC38A4,
SLC39A1, SLC40A1, SLC43A1, SLC43A2, SLC44A3, SLC4A1AP, SLC52A1, SLC52A2, SLC52A3, SLC5A3, SLC66A1LP, SLC66A3, SLC68A1, SLC6A4, SLC6A6, SLC71A1, SLC71A2, SLC71A3P, SLC9A2, SLC9B1, SLCO4C1, SLFN12L, SLIRP-OT1, SLIT2, SLIT3,
SLX4IP, SMAD3, SMAD6, SMAGP, SMARCE1, SMC1B, SMC2, SMG7-AS1, SMIM13, SMIM15, SMIM26, SMIM43, SMO, SMOX, SMPD1, SMPD2, SMUG1, SMURF2, SMYD2, SMYD4, SNAP47, SNCG, SNORA13, SNORA14B, SNORA17B,
SNORA21, SNORA50C, SNORA64, SNORA71D, SNORA78, SNORA7A, SNORA80B, SNORD100, SNORD12, SNORD12C, SNORD16, SNORD18A, SNORD1A, SNORD26, SNORD36B, SNORD38A, SNORD43, SNORD44, SNORD50A, SNORD52, SNORD54, SNORD58A, SNORD58C, SNORD61, SNORD68,
SNORD75, SNORD76, SNPH, SNRNP200, SNRNP25, SNRPC, SNRPD3, SNTA1, SNTB2, SNX10, SNX11, SNX12, SNX22, SNX25, SNX31, SNX32, SNX5, SON, SOSTDC1, SOWAHB, SOWAHD, SOX12, SOX7, SP1, SP2,
SP3, SPA17, SPAG17, SPAG5, SPAG5-AS1, SPAG7, SPAG8, SPAST, SPATA2, SPATA32, SPATA33, SPATA7, SPATS2, SPCS1, SPEN-AS1, SPHK1, SPIN1, SPMAP1, SPMIP4, SPPL2B, SPPL3, SPRY3, SPRYD3, SPSB3, SRGAP1,
SRP54, SRP9, SRPX2, SRRT, SRSF11, SRSF6, SRSF8, SS18L1, SSNA1, SSR4, SSTR2, ST20-MTHFS, ST3GAL3, ST3GAL6, ST6GAL2, ST6GALNAC3, ST6GALNAC4, ST7-OT4, ST8SIA1, ST8SIA4, STAC, STAG3, STAG3L4, STARD4, STC2,
STEAP4, STIP1, STK11IP, STK25, STK32A, STK32C, STK35, STKLD1, STMND1, STPG2, STRA13, STT3A, STX10, STX11, STX18, STX3, STX4, STX8, STXBP4, STXBP6, SUDS3, SUGP2, SUGT1, SUGT1P1, SUMO3,
SUOX, SUPT4H1, SUPT6H, SURF1, SURF2, SUV39H1, SUV39H2, SUZ12, SVEP1, SYDE2, SYF2, SYN1, SYN2, SYNPO2, SYT14, SYT9, SYTL2, SYVN1, TACC3, TADA3, TAF12, TAF3, TAF4, TAF5, TAF5L,
TAF6, TAF6L, TAF9, TAFA4, TAFAZZIN, TAGLN, TANGO6, TAPBPL, TARBP1, TATDN3, TBC1D14, TBC1D22A, TBC1D24, TBC1D30, TBC1D4, TBC1D8B, TBC1D9, TBC1D9B, TBCB, TBCC, TBCD, TBCK, TBK1, TBL3, TBX2,
TBX6, TCEA1, TCEANC, TCF12, TCF24, TCF3, TCF7, TCHP, TCN2, TCP11L2, TCTN1, TDG, TDP2, TDRP, TEC, TECPR1, TEDC2, TEFM, TEKT3, TEKT4P2, TEN1, TEN1-CDK3, TENT4A, TENT4B, TERF1,
TESMIN, TET1, TEX22, TEX9, TFAP2A, TFAP2E, TFB2M, TFPI, TGFBR1, TGIF1, TGOLN2, THAP12, THAP2, THAP4, THAP7, THAP7-AS1, THAP8, THNSL2, THOC3, THOC5, THOC6, THOC7, THRB, THUMPD3, THYN1,
TIAM1, TICAM2, TICRR, TIGD1, TIGD7, TIMM17B, TIPARP-AS1, TIRAP, TK1, TLCD4-RWDD3, TLE1, TLE2, TLK2, TLL1, TLNRD1, TLR3, TLR5, TLR6, TLX2, TM6SF1, TMA16, TMC5, TMCC2, TMCO1, TMCO4,
TMEM106A, TMEM108, TMEM11, TMEM116, TMEM117, TMEM123, TMEM126B, TMEM128, TMEM130, TMEM131, TMEM138, TMEM140, TMEM147, TMEM14B, TMEM150C, TMEM151A, TMEM167B, TMEM169, TMEM181, TMEM201, TMEM203, TMEM205, TMEM208, TMEM216, TMEM220,
TMEM221, TMEM229B, TMEM234, TMEM243, TMEM25, TMEM250, TMEM268, TMEM35B, TMEM38B, TMEM42, TMEM44, TMEM45A, TMEM50A, TMEM52, TMEM53, TMEM60, TMEM61, TMEM62, TMEM67, TMEM74, TMEM80, TMEM86A, TMEM8B, TMEM91, TMEM9B,
TMIGD1, TMPRSS12, TMSB15A, TMTC2, TMUB2, TNC, TNFAIP3, TNFAIP8, TNFRSF18, TNFRSF19, TNFRSF1B, TNFRSF8, TNIK, TNK2, TNRC18, TNRC6A, TNRC6B, TNS2, TOB1, TOB2P1, TOE1, TOLLIP, TOMM20L, TONSL, TOP1,
TOP3A, TOP6BL, TOR1AIP1, TOR1B, TOR4A, TP53, TP53INP1, TP53INP2, TPM2, TPPP3, TPRN, TPTE2P1, TRABD2A, TRADD, TRAPPC11, TRAPPC13, TRAPPC2B, TRAPPC2L, TRAPPC6A, TRAPPC8, TRIM21, TRIM28, TRIM3, TRIM45, TRIM67,
TRIM71, TRIP13, TRIP6, TRMT10B, TRMT11, TRMT13, TRMT6, TROAP, TRPS1, TRPV3, TRRAP, TSC2, TSEN34, TSG101, TSGA10, TSNARE1, TSNAX, TSNAX-DISC1, TSPAN2, TSPAN33, TSPYL5, TSR3, TSSK3, TSTD2, TTBK2,
TTC13, TTC21A, TTC21B, TTC23L, TTC29, TTC3, TTC38, TTC39C, TTC9, TTF2, TTI2, TTLL13, TTLL7, TTPA, TUBA1B, TUBA4B, TUBA8, TUBB2A, TUBG1, TUBGCP2, TUG1, TUT1, TVP23B, TVP23C, TVP23C-CDRT4,
TWNK, TXNDC12, TXNRD3, TYK2, TYW1, TYW1B, TYW3, U2AF2, UBA7, UBAC2, UBE2D4, UBE2S, UBE3B, UBE3C, UBL5, UBN1, UBN2, UBR4, UBR7, UBXN2A, UBXN8, UCKL1, UFSP1, UGDH, UGT8,
ULBP2, ULK1, UNC45A, UNC50, UNG, UNK, UPF2, UPF3A, UPP1, UQCR10, UQCR11, UQCRC2, UQCRFS1, UQCRH, URGCP, URGCP-MRPS24, USE1, USF2, USH1G, USP18, USP2, USP20, USP3, USP46, USP49,
USP5, USP51, USPL1, UTP15, UTP4, VAMP1, VAMP4, VASH1, VASH2, VASN, VAT1L, VAV3, VCAN, VCF1, VCL, VDAC1, VGLL3, VIRMA, VMP1, VPS16, VPS26B, VPS33A, VPS35, VPS37C, VPS45,
VPS4A, VPS50, VRK3, VSTM2A, VSTM5, VTRNA2-1, VWA3B, WARS2, WASH2P, WASHC2A, WASHC2C, WASHC2EP, WASHC5, WBP1, WBP11, WBP2, WBP2NL, WBP4, WDFY3, WDPCP, WDR17, WDR33, WDR37, WDR38, WDR45,
WDR54, WDR62, WDR70, WDR73, WDR75, WHAMMP2, WIPF1, WIZ, XAB2, XK, XKR4, XKR8, XRCC5, YAE1, YBX3, YEATS4, YIF1A, YIPF1, YIPF6, YJU2, YPEL2, YRDC, YTHDF2, YWHAQ, YY1AP1,
ZAR1, ZBBX, ZBED3, ZBED6, ZBTB20, ZBTB21, ZBTB44, ZBTB45, ZBTB47, ZBTB49, ZBTB7A, ZBTB8B, ZC2HC1C, ZC3H11A, ZC3H12C, ZC3H6, ZC3H7B, ZCCHC14, ZCCHC9, ZDBF2, ZDHHC12, ZDHHC14, ZDHHC16, ZDHHC21, ZDHHC23,
ZDHHC3, ZDHHC4, ZDHHC5, ZDHHC7, ZFAND1, ZFAND3, ZFAND4, ZFP28, ZFP3, ZFP69, ZFYVE28, ZFYVE9, ZGPAT, ZHX2, ZIK1, ZKSCAN2, ZKSCAN8, ZMAT1, ZMYND10, ZMYND12, ZNF10, ZNF107, ZNF132, ZNF134, ZNF140,
ZNF141, ZNF143, ZNF174, ZNF177, ZNF18, ZNF2, ZNF20, ZNF200, ZNF214, ZNF22-AS1, ZNF221, ZNF25, ZNF250, ZNF252P-AS1, ZNF260, ZNF274, ZNF275, ZNF280D, ZNF285, ZNF286A, ZNF286B, ZNF300, ZNF300P1, ZNF318, ZNF319,
ZNF322, ZNF324, ZNF324B, ZNF333, ZNF334, ZNF335, ZNF33B, ZNF354A, ZNF354C, ZNF365, ZNF367, ZNF382, ZNF391, ZNF395, ZNF397, ZNF408, ZNF41, ZNF414, ZNF420, ZNF432, ZNF438, ZNF440, ZNF444, ZNF446, ZNF451,
ZNF461, ZNF462, ZNF470, ZNF480, ZNF488, ZNF493, ZNF511, ZNF524, ZNF525, ZNF527, ZNF528, ZNF529, ZNF543, ZNF544, ZNF547, ZNF565, ZNF566, ZNF568, ZNF570, ZNF571, ZNF573, ZNF574, ZNF577, ZNF582, ZNF584,
ZNF585A, ZNF585B, ZNF587, ZNF594, ZNF613, ZNF620, ZNF622, ZNF623, ZNF628, ZNF629, ZNF630, ZNF641, ZNF658, ZNF660, ZNF667, ZNF677, ZNF688, ZNF697, ZNF700, ZNF702P, ZNF709, ZNF714, ZNF717, ZNF721, ZNF740,
ZNF749, ZNF750, ZNF75A, ZNF765, ZNF77, ZNF771, ZNF773, ZNF775, ZNF777, ZNF781, ZNF782, ZNF783, ZNF784, ZNF785, ZNF787, ZNF789, ZNF79, ZNF791, ZNF793, ZNF8, ZNF804A, ZNF81, ZNF813, ZNF815P, ZNF821,
ZNF829, ZNF833P, ZNF837, ZNF84, ZNF844, ZNF845, ZNF883, ZNG1C, ZNG1E, ZNHIT1, ZNRF2P1, ZNRF2P2, ZSCAN16, ZSCAN2, ZSCAN9, ZSWIM2, ZSWIM3, ZSWIM4, ZYG11A
